Organism: Homo sapiens
Source: MSigDB 2026.2.Hs, GO molecular function

Members (7):
- BDP1 (BDP1 general transcription factor IIIB subunit)
- BRF1 (BRF1 general transcription factor IIIB subunit)
- BRF2 (BRF2 general transcription factor IIIB subunit)
- MAF1 (MAF1 negative regulator of RNA polymerase III)
- MTOR (mechanistic target of rapamycin kinase)
- SNAPC3 (small nuclear RNA activating complex polypeptide 3)
- SNAPC4 (small nuclear RNA activating complex polypeptide 4)

Gene set: GOMF_RNA_POLYMERASE_III_TYPE_3_PROMOTER_SEQUENCE_SPECIFIC_DNA_BINDING
RNA polymerase III type 3 promoter sequence-specific DNA binding
Exact source: GO:0001006
